Organism: Homo sapiens
Source: TFLink, small- and large-scale evidence

Targets (8):
CCR6, CABIN1, ATP1B1, CCR5, LCN2, EGFR, CCRL2, CD40

Transcription factor: NR3C2 (nuclear receptor subfamily 3 group C member 2)
